Structure: embryonic mesothoracic segment
Species: Drosophila melanogaster
Database: Alliance of Genome Resources curated wild-type expression
Description: Mesothoracic segment of the embryo.
Identifier: FBbt:00000169
Parent terms: is a mesothoracic segment; is a embryonic thoracic segment
Child terms with annotated genes: mesothoracic tracheal primordium (1); embryonic mesothoracic neuromere (1); dorsal mesothoracic disc primordium (4); ventral mesothoracic disc primordium (1)

Genes expressed here (12):
- Antp (Antennapedia): (embryonic stage, RNA in situ) PMID:6416828; (embryonic stage 14, RNA in situ) PMID:22393361; 1 more
- cas (castor): (embryonic stage 12, immunohistochemistry) PMID:22241838; (embryonic stage 11, immunohistochemistry) PMID:22241838; 1 more
- dpn (deadpan): (embryonic stage 14, immunohistochemistry) PMID:22241838; (embryonic stage 11, immunohistochemistry) PMID:22241838; 5 more
- FMRFaR (FMRFamide Receptor): (embryonic stage 16, RNA in situ) PMID:23010511; (embryonic stage 17, RNA in situ) PMID:23010511
- FoxL1 (Forkhead box L1): (embryonic stage 15, RNA in situ) PMID:27618755; (embryonic stage 16, RNA in situ) PMID:27618755
- grh (grainy head): (embryonic stage 13, immunohistochemistry) PMID:22241838
- gsb-n (gooseberry-neuro): (embryonic stage 14, immunohistochemistry) PMID:22241838
- Hey (Hairy/E(spl)-related with YRPW motif): (embryonic stage 16, immunohistochemistry) PMID:22241838; (embryonic stage 13, immunohistochemistry) PMID:22241838; 2 more
- kn (knot): (embryonic stage 15, immunohistochemistry) PMID:22241838; (embryonic stage 14, immunohistochemistry) PMID:22241838; 1 more
- N (Notch): (embryonic stage 13, immunohistochemistry) PMID:22241838; (embryonic stage 15, immunohistochemistry) PMID:22241838; 2 more
- robo2 (roundabout 2): (embryonic stage 14, immunohistochemistry) PMID:15296748
- Ubx (Ultrabithorax): (embryonic stage 17, immunohistochemistry) PMID:12070087

Further genes annotated to more specific terms (6):
- NetB (Netrin-B)
- sd (scalloped)
- Ser (Serrate)
- sna (snail)
- unpg (unplugged)
- Wnt5 (Wnt oncogene analog 5)
